# SET2

Organism: Homo sapiens
Source: Harmonizome dataset CCLE Cell Line Gene Expression Profiles
Set type: cell line
Association: gene-cell line associations by differential expression of gene across cell lines
Measurement: gene expression by microarray

Acute myeloid leukemia cell line. Human essential thrombocythemia cell line; established from the peripheral blood of a 71-year-old woman with essential thrombocythemia at megakaryoblastic leukemic transformation. (BRENDA Tissue and Enzyme Source Ontology, BTO_0004766)

High expression (606):
CETP, ZNF560, SUMO3, AGPAT3, DIP2A, DHH, MCM3AP, PWP2, SETD4, PCNT, LSS, ACSBG1, MYO16, FUT1, TRAPPC10, RRP1, GATD3, LOC100129617, SPATC1L, PFKL, MATN1, ATF7IP2, MORC3, SMIM10, U2AF1,
AMMECR1, PCID2, IZUMO1, UBE2G2, IL40, HBM, RYR3, MYL4, YPEL4, HDAC7, DCAF15, USP15, CLCN4, PLA2G6, SPTA1, SLC16A9, SMU1, SLX9, SLC4A1, HBB, FAM124B, ITGA2B, ZNF266, GJA4, AK8,
NARF, SLC12A6, ZNF224, USP48, CUL4A, LDB1, NLRC5, SHANK3, GATA2, MRPL16, ATP7B, JAK2, CLIC2, TP53RK, NR1H2, LMO2, FBXO7, CA1, SOS1, BSDC1, OTOF, DENND10P1, PCP2, KLF1, CD36,
CTNNBL1, NFE2, ITGAM, FAM117A, MINPP1, ZNF225, STARD8, RRP1B, ZNF426, BCORL1, CSF2RB, TNFSF13B, TFRC, ANKRD27, GP1BA, ADAMTS3, ENPP3, ADARB1, FCER1A, CDC42BPA, TPSG1, ATP1B2, CPB1, RHD, STAT5A,
RIF1, STAT4, PLVAP, RCL1, COL20A1, GAB3, ZFPM1, RBPMS2, GOSR2, TRAPPC6B, TNFRSF25, TRIP12, INTS6L, DPEP3, EPSTI1, BOLA3-DT, TTC13, LCA5, SON, FERMT3, ZMYND8, VN1R1, CA5B, ITLN1, AHSP,
CRYBB2, CMTM5, NDUFV3, ZNF700, RFX7, FADS2, KLHDC8B, BLVRB, UBE2L6, STAB1, CDC27, BCL6B, ZNF491, CA5BP1, EHBP1L1, ZRSR2, DNAJC27-AS1, EPOR, RHCE, MTHFR, URB1, C21orf58, HPSE2, RHEBL1, COL6A5,
GATA5, ADAMTS14, TAP1, MS4A2, CTSW, FXN, VASP, UROD, ELOVL6, TANC1, BTK, LINC00051, CARS2, FAM89A, PRG3, GMFG, PIEZO1, RGS9BP, FCER1G, ZFP28, CD34, CALM3, EPB42, ARG1, PSMG1,
XK, KLRG1, ZNF501, NLRC3, ZNF317, ZNF274, PCYT1B, CHAF1B, NUP98, P2RY1, CYP11A1, ZNF418, SLC19A1, FPR3, MPIG6B, ZNF559, ARMC8, GRID1, PPOX, STXBP2, TAL1, AMHR2, GNLY, CD200R1, ALAS2,
COL25A1, NMNAT3, BRD10, TTC3, AREL1, LOC284837, HDC, RREB1, GABBR1, RNF123, HBG2, VSTM1, IRGM, ATP6V0A2, SIGLEC16, RBM5, UNC13D, MPL, HYAL3, UBAC1, TUBGCP3, NTRK1, ZNF500, LPAL2, RASGRP4,
PDE6G, ADD2, ZNF347, ZNF526, TPO, KDM4C, CYYR1, RAD52, ANK1, ZNF382, TRPC3, ZNF420, ZNF529, CAPRIN2, LEPR, SLC25A37, EMID1, SLC40A1, SLC18A2, PIK3R6, MYLK4, PLAAT5, UBR4, ANP32D, CNRIP1,
SH3BGRL, APOL4, GRTP1, ULK3, ZNF234, MTMR8, ZSCAN9, ADCY7, HMBS, TESPA1, TAFA2, MCM3AP-AS1, NPB, ELAVL1, SYCP2L, ZNF132, VPS26C, TTTY12, RASL10A, ZNF136, OPALIN, WARS1, RILP, MYOC, GFI1B,
CFAP161, RGS18, SYCP1, ST3GAL2, GPT, ACKR1, LOC100506405, UBR1, ZKSCAN3, ERG, APLNR, PSTPIP2, ERMAP, C11orf21, HLTF, MAN2A2, HEATR5B, RASSF1, PTH2R, RHOG, PISD, PKLR, CDIP1, GYPA, TGFB1,
MSN, APOC1, SLC10A4, MOB1B, ZNF439, ZSCAN22, ZNF585B, STON2, USP24, POFUT2, KCNK6, RIPOR3, DIPK1B, BRWD1, LOC100379224, GABRR3, CA4, GTSF1, HBS1L, GP5, INHBC, PPARA, MPP1, TUBB1, PTPN1,
ITGA4, GCSAML, PLCXD1, GART, WDR64, PNMT, FRAT1, GLOD5, H4C2, APOE, ZNF614, PECAM1, EPS15, ORC4, ZBTB46, TFR2, GATA1, TRIB2, SCARF1, HBBP1, TRPC2, KEAP1, LGALS12, MIS18A, KRI1,
TMC8, WDR4, PIK3CB, ACSF3, PNPLA6, CABIN1, PODNL1, CFP, RYBP, NEO1, CAGE1, ZNF577, ZNF789, ZNF850, TIE1, TIMM44, RANBP10, FAM43B, PVALB, KANSL2, IL23R, TAC3, GYPB, LRRC70, PRKX,
NKTR, FECH, PCYT2, SLC6A2, STAT1, CD84, SLC25A34, SAMSN1, NFATC3, SELP, SLC6A19, SLC17A8, HPGDS, LYL1, GABRA1, RFESD, ZDHHC14, ANKRD12, RSRP1, NAT8B, CDC14A, KEL, CD7, LPAR5, GYPE,
BACH1, YJU2B, ZNF154, CLK1, ZNF628, PML, NPAP1, C2CD2, DMTN, PDZD8, SLFN13, SP140L, GCKR, ZNF222, LMO3, ETS2, MICALL2, RAB6B, UBXN10, LCN10, RHAG, USP44, NFIA, ICAM2, TMEM91,
PPP1R13B, AQP10, TTC7B, OAT, VPS37B, USP25, DES, TPP2, EGFL7, AURKC, SCAF4, NOL4L, LOC100506557, SSBP3, ZNF788P, ABCC4, FAM30A, MS4A3, AKAP17A, RIC1, GGTA1P, LOC401134, OVOL3, UBR3, DEDD2,
MTSS1, FAM8A1, ROBO2, MMP27, LRTM3, GBGT1, ATP13A4, PIKFYVE, VWDE, B2M, TMIGD2, PROZ, ZNF285, SUPT20H, SUCNR1, HBD, ECH1, PRP4K, MBD5, ZNF701, DPEP2, ICAM4, ACSM3, SLA2, MLC1,
SPN, WNT3, PARP9, PDCL2, CRBN, ACP3, MIGA2, RUNX1, DDO, NCF4, TMEM88, CFAP210, BLVRA, PRG2, PRKACB, IL27RA, USP32, ZNF264, LPCAT3, WDR86, NYNRIN, GP6, PPP2R2D, ODAD4, ZNF175,
HK1, SOD1, PPP1R14A, LGALS9, CARD8, ACSM1, MYB, HTRA2, GLUL, GET1, FAM178B, PTGER3, YOD1, LOC389906, GSE1, SENP7, OFD1, CD82, RCOR1, ARHGEF7, AGER, PARP15, ABCB10, AADACL2, COX6B2,
PICALM, FNDC9, ZNF331, ADAMTS19, UBASH3A, CD33, PAXBP1, DYRK1A, IL7, ADGRG3, AKAP19, ZNF765, KLRB1, SNX32, ARHGAP15, ACSS1, FPR1, DNM2, ZNF416, ARGLU1, MS4A6A, ETV6, FAM171A1, WSCD2, PSKH1,
LINC00029, SLC25A42, SLC39A8, ZNF692, SHOX2, PIP5K1B, PLN, STXBP5, DOCK8, GBP1P1, DOCK11, SRSF4, CRACD, HYCC2, SLC9A3, TEC, ITGB1BP2, ZNF419, LINC02912, TRIM58, PRKCQ, OSM, MC4R, RBM11, TGFBRAP1,
SNAPC2, CHID1, FLCN, TIGD7, MSL3, DNAAF3, PIGY, DHRSX, AMT, ZNF155, MFNG, TYK2, ZNF671, MYO1F, PET100, ZNF440, SLC25A38, SIGLECL1, FLJ32255, PLCB2, CLCN6, SUGP2, TSPAN32, NOD1, RASIP1,
DLK1, PIP4K2A, NCR3, CPA3, VRK2, RXFP3

Low expression (289):
TRPT1, FAM186B, AQP7, SGPL1, SPATA24, XPA, ELFN1, ZBED11, CAMLG, MAPK9, DMXL2, UBE2H, BOD1, NUDT9, SLC31A2, IGHV1-2, ANAPC11, KLHL25, SCAMP1, ADCK2, SCAPER, MED7, SRA1, KIAA1191, RAD23B,
ZNF277, E2F7, POLR2J, IFT22, RNF20, DUSP13B, CBL, YIPF5, SEM1, NINJ1, EMC9, ORC5, ARF5, WFS1, MRPS33, GGCX, REEP5, TMEM106C, FOCAD, TMEM243, XRCC4, B4GALT7, PCBP4, IL17RE, UQCR11,
NEUROD2, PARD3, RNF14, EFCAB11, AUH, DNAJC25, IGSF1, CCDC125, KLHDC10, UGDH, MUM1, UBTD2, AOPEP, C5orf15, FASTK, CCDC107, GJA8, FAF2, THAP5, SMIM14, AP1S1, PIGO, SLC39A6, NKX2-1, TXNDC15,
TMEM33, FIS1, ABITRAM, SSBP1, RNF7, BNIP1, RPP25L, ACTA1, LRTOMT, IFT56, AKTIP, IQCK, TOMM7, DYRK2, SCMH1, SRP19, GPR108, CREB3, MOCS2, TMED7, NDRG3, RPL10, LOC100507534, APOD, BCL6,
AMZ2, SMYD2, ATOX1, FAM120AOS, RANBP3, DMP1, B4GALNT4, LDHC, CBX6, STX18, SLC30A5, LPCAT1, SFXN1, PFDN1, FBXO44, IPPK, LDB3, SHISAL2A, RRAGA, SOX13, TESK1, NELFE, RBM22, SYCE3, KIF3B,
NDUFB2, MICOS13, ATG10, CDK5, CA5A, CLTA, C17orf58, KIF3A, HEXIM2, BPIFB1, GAGE1, VPREB3, HDHD5, GTF2F1, PMPCB, PDIA4, KLF2, ABHD12, LSM4, CMC4, SURF2, ABR, DOCK1, CAAP1, UQCRQ,
CAMSAP2, RFX2, FKTN, RGS9, RAB28, ADGRF1, ENO1-AS1, SCAMP4, HOXA-AS3, UBQLN1, GRM3, WFDC13, POP7, TRBV7-8, RAPGEF1, ZFP41, ATP5F1D, CMYA5, MVB12A, LMTK2, LILRA3, GNAO1-AS1, CFAP47, TBC1D8, TIGAR,
IGF2-AS, NRTN, MYDGF, VSIG10, DUS4L, SUMF2, WFDC3, PMM1, PIH1D2, ARSI, APBB2, LINC01554, FCGBP, NUDT7, ZNF205, ALG2, RABAC1, MYL7, SPIN1, CSNK1A1, FAM225A, MELK, TGFBR1, DIPK1A, CSNK1G3,
DHFR2, WDR19, CARMIL3, ERCC8, ZMAT2, RPL23AP32, KCNK16, IQCF6, GAPDH, GIN1, IFNE, PEX10, TMEM208, GPC3, CNTD1, PLAA, NKIRAS1, TMEM132A, IL12RB2, SLC12A2, CHST8, TCTN1, ZNF556, ABCF2, NXN,
FLJ31104, WASL, UBE3C, DNAJC2, ZDHHC12, RPGRIP1L, PACRGL, MLNR, SNX30, C11orf24, KGD4, CETN3, DNAJB9, PRAC2, OTUD1, DOCK3, IGHV3-9, WDR73, MZB1, STARD6, SGCB, SBF2, LGMN, LRRC1, MEX3D,
RALGPS2, NCAPG2, PHAX, TRIM32, ATP9A, MRFAP1, SGTB, EXOC3-AS1, TOP6BL, LRFN3, METTL23, KLF6, RIOK2, MYH2, IL17RA, PITPNC1, CPNE3, RETSAT, NANS, PFN4, NAGS, NAMPT, CYSTM1, PTPDC1, NEK6,
PGAP1, GNB5, NPTN, PRELID3A, MAP3K2, G3BP1, SPAG1, PDE8A, ECPAS, VCP, ELP1, RGMA, PDZD11, PIGG
